Organism: Dictyostelium discoideum
Source: Gene Ontology annotations
Aspect: cellular component
Evidence codes: IC inferred by curator; IDA direct assay

Genes annotated directly (4):
- dhcA (cytoplasmic dynein heavy chain): located in, IDA PMID:26853472
- racG (Rho GTPase): is active in, IDA PMID:16950926
- dicA (cytoplasmic dynein intermediate chain): located in, IC PMID:26853472
- rab7A (Rab GTPase): part of, IDA PMID:11559753

GO term: early phagosome membrane
The lipid bilayer surrounding an early phagosome.
Identifier: GO:0036186
Synonyms: early phagocytic vesicle membrane
Parent terms: is a phagocytic vesicle membrane; part of early phagosome
